Transcription factor: ZXDC (ZXD family zinc finger C)
Species: Homo sapiens
Database: ChEA3 tissue library, lung
Content: genes co-expressed with the factor in samples of this tissue

Co-expressed genes (300):
RBM33, SRRM2, LENG8, ANKHD1, CUL9, TUBGCP6, NBEAL2, REV1, DNM2, OGA, MZF1, FNBP4, KMT2D, RP11-958N24.1, EZH1, TYK2, CICP14, AHSA2P, INPP4A, HECTD4, MYO15B, PKD1P1, ZZEF1, MAN2C1, MAPK8IP3,
ARHGAP27, SNRNP70, PGS1, ZNF862, JMJD7-PLA2G4B, BRD1, LARP4B, FHIP1B, AKAP8, CREBZF, SFSWAP, STAG3L5P, ZBTB40, DENND3, PAN2, OGT, GGA2, CYTH1, DDX17, PPP1R13B, PI4KA, MLLT6, ENGASE, GOLGA8B, NOTCH1,
PLEKHM1P1, GOLGA8A, CASZ1, BRAF, NUMA1, TNK2, ARHGEF1, CHKB, ARAP1, SMAD4, PNPLA7, PLXNB1, SAFB2, DCAF8, IQSEC1, GTPBP1, NR2C2, PER1, CRAMP1, CCNT2, KHNYN, RGL3, MECP2, GABBR1, CBX7,
DENND11, WDR91, CDK13, AKAP17A, CCNL2, ITPR3, ALS2CL, FAM193B, KDM2A, MTMR3, ARHGEF2, PPP6R2, AKAP8L, SIK3, AP000347.2, TAF1C, MSL2, MEGF6, MCM3AP, CABIN1, ARHGEF7, DIDO1, PILRB, AFDN, TPPP,
SLC9A8, GIGYF1, CCDC93, BTAF1, AFF1, DMTF1, ACSS1, DUOX1, RAPGEF1, SETD5, ADCY7, CRY2, PDE7A, NKTR, UNC13B, PHYKPL, SRSF5, IFT140, PAXBP1, CREBBP, MROH1, OBSCN, SH2B1, ARRDC1, RANBP10,
SLC25A29, TMEM94, CHD2, HDAC4, FOXJ3, MYSM1, RP11-1212A22.1, C2CD5, NPHP4, PKD1, GAB2, HEXD, KANSL1, RALGAPA2, SIN3B, NPIPB5, LUC7L3, HDAC7, TMEM259, ZNF592, ITSN2, BAIAP2, DYRK1A, NRBP2, WASH5P,
AKAP13, MARF1, SRSF11, SON, TMEM63A, ARHGEF10L, TARBP1, WDR27, LMTK1, GBA2, RERE, SPIDR, HERC2P2, PLXNA2, SLC25A36, TMEM198B, RNF213, PHKA2, MAP3K6, SDHAP2, RALGDS, ZBTB48, DAPK1, CHKB-CPT1B, CCDC57,
DVL3, ABCA5, RP11-274B21.1, APBB3, LRCH4, EME2, TSC2, CELF1, PHF2, NXF1, BCL6, PLA2G6, ESRP2, SMG1P3, BRD2, EP300, RP11-206L10.2, SLC22A15, CDK5RAP3, SLC25A27, MIB2, ZNF783, TENT4A, ARHGEF11, RBM26,
SRCAP, CLASRP, ACADVL, TCIRG1, TRAK1, MYH14, CLUHP3, NFAT5, KDM4B, FAM193A, ENOSF1, NPEPL1, VPS13D, GPRASP1, IDUA, STX16-NPEPL1, GRAMD4, ZMIZ2, PRDM2, ZMYND15, FLYWCH1, COL4A3, NPIPA1, ZSWIM8, ZDHHC11,
RP11-437B10.1, ATG2B, EPB41L5, SPATA13, CDK18, NEBL, TAFAZZIN, PPTC7, PABPC1L, HP1BP3, UBR4, WSB1, CLCN7, MON2, POGZ, DDX39B, GPBP1L1, RBM6, NOD1, ZNF316, PIK3C2B, PATJ, RNF169, HNRNPH1, LRRC37A4P,
SELENOO, EIF4EBP2, ZNF335, PLXND1, MAP3K3, CLK2, ZDHHC11B, CENATAC, ASXL1, FHDC1, SGSM2, POLG, GGA3, LIMK2, STAT6, KMT2C, ATG16L2, EP400, ARGLU1, USP54, DOCK4, TNS2, ZMAT1, LMNTD2, PPP1R21,
KDM7A, WWP2, SHANK2, TTLL3, KDM3A, PGGHG, CIRBP, MKNK2, KLF13, TAOK2, GAK, MBD6, AXIN2, MED13L, KLC1, PICK1, SF3B1, SF1, ECHDC2, TJAP1, TANC1, TRIM33, TRAPPC10, RBM25, MSANTD2
